# cellular response to oxidative stress

Organism: Danio rerio
Source: ZFIN single-gene phenotypes, by affected structure or process
Aspect: biological process

Any process that results in a change in state or activity of a cell (in terms of movement, secretion, enzyme production, gene expression, etc.) as a result of oxidative stress, a state often resulting from exposure to high levels of reactive oxygen species, e.g. superoxide anions, hydrogen peroxide (H2O2), and hydroxyl radicals.

Genes whose perturbation gives this phenotype (1):
- gba1 (glucosylceramidase beta 1): (increased occurrence) WT + MO2-gba1 ZDB-PUB-141019-3

Identifier: GO:0034599
Parent terms: is a response to oxidative stress; is a cellular response to chemical stress
